CREBL2 (cAMP responsive element binding protein like 2)
Homo sapiens, ChEA3 tissue library, other lower GI

Content: genes co-expressed with the factor in samples of this tissue

Co-expressed genes (300):
PICALM KCTD9 NEK7 SERINC1 EGLN1 PCGF5 UBL3 CASP3 MTM1 SNX2 ACTR3 USP12 SLC25A46 EFR3A UBE2J1 GNA13 HECA PPP3R1 RAP1B TBK1 FBXL3 PPP4R3B RNF11 RAP1A UBQLN1
TM9SF2 TWF1 CD2AP ABI1 ABHD13 CCDC50 YWHAZ PDCD6IP LMBRD1 VAPA UBE2D3 TBC1D23 CAB39 IPMK NT5C3A RRAS2 CMPK1 INSIG2 MFSD1 PRKAA1 CDKN1B ARHGAP12 SCYL2 UGP2 DPP8
CPOX ETV3 IL13RA1 DDX3X CD302 CHUK NUDT12 RAB6A STXBP3 CDK8 RAB10 KAT2B CD164 ABHD17B EDEM3 SC5D SEL1L G3BP2 ABCB10 SH3GLB1 PPTC7 BTBD1 FOXN2 AP1AR PPP3CB
KCTD3 MAN2A1 SNX6 VAMP7 EIF2A C6orf120 CD46 YES1 GDI2 YPEL5 TRAPPC8 HIGD1A CALM2 TMED7 CLDND1 PPP2R2A SHLD2 VTA1 CDC50A RAB1A TRMT1L MAN1A1 PPP4R3A WDR26 PPM1A
RHOT1 UHMK1 SMIM15 CUL2 FAM8A1 PUM2 SNX4 STRN LIG4 OPA1 TOMM70 RAP2A MTMR6 TBC1D15 CAPZA1 ATP6V1C1 SNX3 PLPP6 PYURF RABGGTB CDV3 ARF6 PJA2 PNRC2 MAP3K2
TMX3 KDM7A ARHGAP42 TMEM87B BNIP2 ZNF664 SLC25A24 SLC35A1 FEM1B ZMPSTE24 UBA5 DCK ATAD1 VPS36 ABCD3 RFK CCNG1 SACM1L DRAM2 AP5M1 DLD BCL2L11 LEMD3 NRAS RBM27
OSBPL11 PAIP1 ELF1 RAB8B CEPT1 GPR34 RNF139 ERO1B KLF3 LAMTOR3 MARCHF5 FMO4 ATL2 PRDM10 NECAP1 PTBP3 KIF5B IPO8 TNKS2 GRSF1 USP38 GABPA MINPP1 UBE2G1 KBTBD8
SLC19A2 FBXO3 FBXO11 YOD1 AK3 TTC13 SEPTIN10 NDFIP2 IREB2 SDCBP DCUN1D1 TMEM64 AFF1 C2CD5 PELI2 SOS1 SESN1 HIBADH CSNK1G3 CLDN12 RCHY1 C1GALT1 PAFAH1B1 RAB14 RP2
HS2ST1 LYSMD3 USO1 SLC35A5 WAC MBNL1 CNOT8 CTSO NAA30 FMR1 LYSMD2 ETNK1 LMBRD2 CEP120 CUL3 BIRC2 CNIH1 CPNE3 WWP1 CNOT6 SCOC ZNF700 RNF38 NDUFA5 CPD
SGMS1 RAB22A ITPRID2 JAK2 LRRC40 FHIP2A TBCEL SNX7 ZHX1 PROS1 FAR1 EVI2B ZBTB2 ARL5A SUCO TMED5 SYNJ1 HCFC2 BROX HNRNPH2 SELENOT IGIP PAQR3 PPP1CB ABHD3
EXOC8 UBE4A NIPA1 FOXJ3 SARAF ZXDB YTHDC2 IBTK CDK17 TDRD7 RPS6KA3 CH17-258A22.4 FASTKD1 UBTD2 PTPN11 PRKCI RAP2C ZNF12 DNAJC25-GNG10 PRPF39 BZW1 RB1 ZBTB33 YPEL2 FBXO30
NCKAP1 AGPS CNOT6L FBXW2 C5orf15 YWHAG GMCL1 STK38L PLRG1 RDH14 PPP1R15B CSDE1 WASHC4 PDP1 CTBS MICU2 UBP1 COPB1 USPL1 FPGT CAPN7 SEC24A ETS1 GFPT1 PRKAR1A
